Set: sulfur amino acid catabolic process
Species: Homo sapiens
Database: Harmonizome dataset GO Biological Process Annotations 2025
Description: The chemical reactions and pathways resulting in the breakdown of amino acids containing sulfur, comprising cysteine, methionine and selenocysteine. (Gene Ontology, GO_0000098)
Link: http://amigo.geneontology.org/amigo/term/GO:0000098
Set type: biological process
Association: gene-biological process associations from curated gene annotations
Measurement: association by literature curation

Genes (7):
MAT1A, MPST, MTRR, TSTD1, LOC102724560, FMO1, BLMH
